Gene list: PC(14:0/18:1(11Z))
Species: Homo sapiens
Database: Harmonizome dataset HMDB Metabolites of Enzymes
Link: http://www.hmdb.ca/metabolites/HMDB07872
Set type: metabolite
Association: protein-metabolite associations by manual literature curation
Measurement: association by literature curation

Genes (77):
ATP10B, PLD3, PCTP, PNPLA6, BDH1, PLSCR2, SGMS2, ATP11C, PLD2, ATP11A, LPCAT2, ATP10D, SGMS1, ATP8A2, LCAT, PLA2G4A, PTDSS1, LYPLA1, PITPNB, ATP11B, PCYT1A, PLA2G2A, PLA2G4B, PITPNM2, PLA2G12A,
ATP8B1, PLA2G1B, PLA2G4C, ABCB4, PLA2G2F, PLA2G2D, LPCAT1, PCYT1B, ATP8B2, PLA2G2E, ATP8B4, PLA2G4E, CEPT1, PLSCR1, ARFGAP1, CHKA, SCGB1A1, PLA2G6, PLD1, PLA2G2C, PEMT, CLC, PLA2G15, PITPNM3, ATP8B3,
PLA2G12B, PLA2G5, ATP10A, LRAT, PEBP4, ATP9A, PLA2G10, PEBP1, PLTP, APOA5, PLA2G4D, PLA2G4F, PLD6, PLSCR3, LPCAT3, PLA2G3, PLSCR4, PITPNM1, PLCD3, PLSCR5, CHPT1, PLB1, PLD4, ATP8A1, PITPNA,
LYPLA2, MOGAT2
